Organism: Saccharomyces cerevisiae
Source: YeastEnrichr library PPI Hubs BioGRID 2018
Set type: interaction partners of the named gene

Genes (64):
- BFR1 (Bfr1p)
- BMS1 (GTPase BMS1)
- CRM1 (exportin CRM1)
- DED1 (DEAD-box ATP-dependent RNA helicase DED1)
- DEF1 (DNA damage-responsive RNA polymerase-degradation factor DEF1)
- DIM1 (putative dimethyladenosine transferase)
- ENP1 (snoRNA-binding rRNA-processing protein ENP1)
- ESF2 (RNA-binding ATPase activator ESF2)
- GAR1 (H/ACA snoRNP pseudouridylase subunit GAR1)
- HRP1 (Hrp1p)
- HRR25 (serine/threonine protein kinase HRR25)
- HSP82 (Hsp90 family chaperone HSP82)
- HTB1 (histone H2B)
- KRI1 (Kri1p)
- LTV1 (ribosome biogenesis protein LTV1)
- NOB1 (rRNA-binding endoribonuclease)
- NOP1 (rRNA methyltransferase NOP1)
- NOP12 (rRNA-processing protein NOP12)
- NOP14 (snoRNA-binding rRNA-processing protein NOP14)
- NOP53 (Nop53p)
- NOP6 (Nop6p)
- NOP9 (RNA-binding RNA processing protein NOP9)
- NUG1 (RNA-binding GTPase NUG1)
- PHO4 (phosphate-sensing transcription factor PHO4)
- PNO1 (Pno1p)
- PRK1 (serine/threonine protein kinase PRK1)
- PTC3 (type 2C protein phosphatase PTC3)
- PUF3 (mRNA-binding protein PUF3)
- RAS2 (Ras family GTPase RAS2)
- RDN18-1 (18S ribosomal RNA)
- RIO2 (protein kinase RIO2)
- RPC82 (DNA-directed RNA polymerase III subunit C82)
- RPL12A (60S ribosomal protein uL11 RPL12A)
- RPS11A (40S ribosomal protein uS17 RPS11A)
- RPS13 (40S ribosomal protein uS15 RPS13)
- RPS17A (40S ribosomal protein eS17 RPS17A)
- RPS17B (40S ribosomal protein eS17 RPS17B)
- RPS1B (40S ribosomal protein eS1 RPS1B)
- RPS22A (40S ribosomal protein uS8 RPS22A)
- RPS24B (40S ribosomal protein eS24 RPS24B)
- RPS26B (40S ribosomal protein eS26 RPS26B)
- RPS4A (40S ribosomal protein eS4 RPS4A)
- RPS5 (40S ribosomal protein uS7 RPS5)
- RPS6A (40S ribosomal protein eS6 RPS6A)
- RPS7A (40S ribosomal protein eS7 RPS7A)
- RPS9B (40S ribosomal protein uS4 RPS9B)
- RRP12 (mRNA-binding protein RRP12)
- SBP1 (Sbp1p)
- SGV1 (cyclin-dependent serine/threonine protein kinase SGV1)
- SLX9 (Slx9p)
- SPT5 (transcription elongation factor SPT5)
- SSA1 (Hsp70 family ATPase SSA1)
- SSB2 (Hsp70 family ATPase SSB2)
- SSN3 (cyclin-dependent serine/threonine protein kinase SSN3)
- STM1 (Stm1p)
- TIF4631 (translation initiation factor eIF4G)
- TRM112 (RNA methylation protein TRM112)
- TSR2 (Tsr2p)
- UBC9 (E2 SUMO-conjugating protein UBC9)
- UTP15 (snoRNA-binding rRNA-processing protein UTP15)
- UTP22 (rRNA-processing protein UTP22)
- YCR087C-A (uncharacterized protein)
- YMR315W (uncharacterized protein)
- YRA1 (RNA-binding protein YRA1)

Set: TSR1
